Organism: Sus scrofa
Source: Gene Ontology annotations
Aspect: molecular function
Evidence codes: IBA biological aspect of ancestor; IDA direct assay; IEA electronic annotation; ISS sequence or structural similarity

Genes annotated directly (10):
- MSH2 (mutS homolog 2): contributes to, IEA
- HPRT1 (hypoxanthine phosphoribosyltransferase 1): enables, ISS; IBA
- OXSR1 (oxidative stress responsive kinase 1): enables, ISS
- ATP4A (ATPase H+/K+ transporting subunit alpha): enables, IDA PMID:29618813; IEA
- CIB1 (calcium and integrin binding 1): enables, IBA
- EPHX2 (epoxide hydrolase 2): enables, ISS; IBA
- TOP2A (DNA topoisomerase II alpha): enables, ISS; IEA
- DUT (deoxyuridine triphosphatase): enables, IEA; IBA
- PRKACB (protein kinase cAMP-activated catalytic subunit beta): enables, ISS
- MSH6 (mutS homolog 6): contributes to, IEA

Genes annotated directly: enables, IEA (190):
AASDHPPT, ABL1, ABL2, ADCY1, ADCY10, ADCY2, ADCY3, ADCY4, ADCY5, ADCY6, ADCY7, ADCY9, ADPGK, ADPRH, ADPRHL1, ADPRS, ADSS1, ADSS2, ANGEL2, ANKLE1, ARF1, ATP10A, ATP10B, ATP10D, ATP11A,
ATP11B, ATP11C, ATP8A1, ATP8B1, ATP8B2, ATP8B3, ATP8B4, ATP9A, ATP9B, BRSK1, BRSK2, CDC123, CDC42BPA, CDC42BPG, CDK2, CERK, CLYBL, COMT, DCTPP1, DRG1, DRG2, DYRK2, DYRK3, ENDOG, ENDOV,
ENO1, ENO2, ENO3, ENO4, ENOPH1, ERN1, ERN2, EXD2, EXTL3, EYA2, FARSB, FOXK2, GCLC, GEM, GEN1, GSS, GTPBP10, GTPBP3, GTPBP4, GTPBP8, GUCY1A1, GUCY2D, HACL1, HACL2, HPGDS,
IDH3B, IRAK4, ITGB1, ITPK1, KCNIP3, LATS1, LIG4, LOC100156421, LOC100523747, LOC100625134, LOC110258925, LOC110261142, LRRK2, MAP2K7, MAP3K20, MAP3K5, MAP3K6, MAP3K7, MAPK12, MARK1, MARK2, MAST1, MAST2, MAST3, MAST4,
MORC2, MTG2, MTHFD2, MTPAP, NEK6, NIM1K, NLK, NME1, NPR1, NPR2, NT5C1A, NT5C1B, NT5C3A, NT5C3B, NUAK2, NUDT16, NUDT19, NUDT7, NUDT8, OLA1, PCK1, PDXK, PDXP, PGM2, PGM3,
PGM5, PIF1, PINK1, PKLR, PKM, PLK1, PLSCR1, PLSCR3, POLH, POLI, POLK, POLM, POLQ, POLR1A, POLR3A, PPA1, PPA2, PPM1A, PPM1B, PPM1N, PRIM1, PRPS1, PRPS2, PRPSAP1, PRPSAP2,
RAN, RAP2A, REV1, REXO2, RNASEH1, RP2, RPS6KA1, RPS6KA2, RPS6KA3, RPS6KA4, RPS6KA5, RPS6KA6, SIK1, SNCA, SNRK, SPHK1, SRPK1, SRPK2, STK11, STK26, STK3, STK38, STK38L, STK4, SUCLA2,
SUCLG2, TDG, THG1L, TPPP, TREX1, TSSK1, TSSK2, TSSK3, TSSK4, TSSK6, WEE1, WEE2, WRN, XXYLT1, XYLT2

Genes annotated directly: enables, IEA; ISS (7):
- IDH1 (isocitrate dehydrogenase (NADP(+)) 1)
- IDH2 (isocitrate dehydrogenase (NADP(+)) 2)
- IDH3A (isocitrate dehydrogenase (NAD(+)) 3 catalytic subunit alpha)
- IDH3G (isocitrate dehydrogenase (NAD(+)) 3 non-catalytic subunit gamma)
- IMPA1 (inositol monophosphatase 1)
- ME1 (malic enzyme 1)
- RHOT2 (ras homolog family member T2)

Genes annotated directly: enables, IBA; IEA (8):
- CIB2 (calcium and integrin binding family member 2)
- CIB3 (calcium and integrin binding family member 3)
- CIB4 (calcium and integrin binding family member 4)
- ENOSF1 (enolase superfamily member 1)
- FEN1 (flap structure-specific endonuclease 1)
- PSPH (phosphoserine phosphatase)
- SGSM2 (small G protein signaling modulator 2)
- THTPA (thiamine triphosphatase)

GO term: magnesium ion binding
Binding to a magnesium (Mg) ion.
Identifier: GO:0000287
Synonyms: magnesium binding; Mg binding
Parent terms: is a metal ion binding
